Gene list: Human rhinovirus A19 3D
Species: Homo sapiens
Database: Enrichr library Virus-Host PPI P-HIPSTer 2020
Set type: human proteins that interact, or are predicted to interact, with a virus or viral protein
Resource: http://phipster.org/

Genes (11):
- NPM1 (nucleophosmin 1)
- TP53 (tumor protein p53)
- GRB2 (growth factor receptor bound protein 2)
- CSNK2A1 (casein kinase 2 alpha 1)
- CUL1 (cullin 1)
- APP (amyloid beta precursor protein)
- CUL3 (cullin 3)
- STAT3 (signal transducer and activator of transcription 3)
- YWHAZ (tyrosine 3-monooxygenase/tryptophan 5-monooxygenase activation protein zeta)
- CDK2 (cyclin dependent kinase 2)
- SUMO2 (small ubiquitin like modifier 2)
